Pathway: NF-kB Signaling Pathway
Species: Mus musculus
Database: PathWhiz, Enrichment Map gene sets
Identifier: PW064818
Note: members projected from human orthologs

Genes (26):
- Camkk1 (calcium/calmodulin-dependent protein kinase kinase 1, alpha)
- Camkk2 (calcium/calmodulin-dependent protein kinase kinase 2, beta)
- Chuk (conserved helix-loop-helix ubiquitous kinase)
- Fadd (Fas associated via death domain)
- Ikbkb (inhibitor of kappaB kinase beta)
- Ikbkg (inhibitor of kappaB kinase gamma)
- Il1a (interleukin 1 alpha)
- Il1r1 (interleukin 1 receptor, type I)
- Irak1 (interleukin-1 receptor-associated kinase 1)
- Map3k1 (mitogen-activated protein kinase kinase kinase 1)
- Map3k14 (mitogen-activated protein kinase kinase kinase 14)
- Map3k7 (mitogen-activated protein kinase kinase kinase 7)
- Myd88 (myeloid differentiation primary response gene 88)
- Ncoa3 (nuclear receptor coactivator 3)
- Nfkb1 (nuclear factor of kappa light polypeptide gene enhancer in B cells 1, p105)
- Nfkbia (nuclear factor of kappa light polypeptide gene enhancer in B cells inhibitor, alpha)
- Rela (Rela proto-oncogene, NFKB subunit)
- Ripk1 (receptor (TNFRSF)-interacting serine-threonine kinase 1)
- Tab1 (TGF-beta activated kinase 1/MAP3K7 binding protein 1)
- Tlr4 (toll-like receptor 4)
- Tnf (tumor necrosis factor)
- Tnfrsf1a (tumor necrosis factor receptor superfamily, member 1a)
- Tnfrsf1b (tumor necrosis factor receptor superfamily, member 1b)
- Tradd (TNFRSF1A-associated via death domain)
- Traf6 (TNF receptor-associated factor 6)
- Ubc (ubiquitin C)
